# arginine biosynthetic process via ornithine (GO:0042450)

Organism: Homo sapiens
Source: miEAA, GO Annotations indirect mature

microRNAs (1):
- hsa-miR-26b-5p
